GO term: positive regulation of skeletal muscle tissue regeneration
Species: Rattus norvegicus
Database: Gene Ontology annotations
Description: Any process that activates or increase the rate of skeletal muscle regeneration.
Identifier: GO:0043415
Synonyms: up regulation of skeletal muscle regeneration; up-regulation of skeletal muscle regeneration; upregulation of skeletal muscle regeneration
Parent terms: is a regulation of skeletal muscle tissue regeneration; is a positive regulation of developmental growth
Regulates: positively regulates skeletal muscle tissue regeneration
Child terms with annotated genes: positive regulation of satellite cell activation involved in skeletal muscle regeneration (2)
Aspect: biological process
Evidence codes: IEP expression pattern; ISO sequence orthology; ISS sequence or structural similarity

Genes annotated directly (4):
- Mir675 (microRNA 675): acts upstream of or within, ISO
- Hopx (HOP homeobox): acts upstream of or within, ISO
- Myod1 (myogenic differentiation 1): acts upstream of or within, ISO | involved in, ISS PMID:17028574
- Tgfbr2 (transforming growth factor, beta receptor 2): involved in, IEP PMID:10672325

Genes annotated directly: involved in, ISO (7):
Cd36, Cd36l1, Igf1, LOC134486712, Mapk1, Ppard, Stx11

Further genes annotated to more specific terms (2):
Capn3, Sox15
